ribosomal protein import into nucleus
Gallus gallus, Gene Ontology annotations

The directed movement of a ribosomal protein from the cytoplasm into the nucleus, across the nuclear membrane. At least some ribosomal proteins, including rpl12, uses the importin 11 pathway as a major route into the nucleus.

Identifier: GO:0006610
Synonyms: ribosomal protein import into cell nucleus; ribosomal protein transport from cytoplasm to nucleus; ribosomal protein-nucleus import
Parent terms: is a protein import into nucleus
Aspect: biological process
Evidence codes: IEA electronic annotation

Genes annotated directly (1):
- IPO5 (importin 5): involved in, IEA
